Organism: Homo sapiens
Source: MSigDB 2026.2.Hs, GO biological process

Members (16):
CLRN2 USH1C ANKRD24 PDZD7 REST PLS1 TSKU ADGRV1 OTOGL STRC IFT88 SOD1 GRXCR1 MYO3B TPRN WHRN

Gene set: GOBP_INNER_EAR_RECEPTOR_CELL_STEREOCILIUM_ORGANIZATION
inner ear receptor cell stereocilium organization
Exact source: GO:0060122
